RNA polymerase inhibitor activity
Mus musculus, Gene Ontology annotations

Binds to and stops, prevents or reduces the activity of RNA polymerase.

Identifier: GO:0140870
Parent terms: is a enzyme inhibitor activity
Aspect: molecular function
Evidence codes: IEA electronic annotation; ISO sequence orthology; ISS sequence or structural similarity

Genes annotated directly (3):
- Uvssa (UV stimulated scaffold protein A): enables, ISS; IEA; ISO
- Ppp1r15a (protein phosphatase 1, regulatory subunit 15A): enables, ISO
- Supt4b (SPT4B, DSIF elongation factor subunit): contributes to, ISO

Genes annotated directly: contributes to, IEA; ISO (6):
Supt4a, Nelfcd, Nelfa, Nelfe, Supt5, Nelfb
